papillary carcinoma
Homo sapiens, Harmonizome dataset DISEASES Text-mining Gene-Disease Association Evidence Scores

A carcinoma that is derived_from epithelial cells with finger like projections. (Human Disease Ontology, DOID_3113)

Set type: disease
Association: gene-disease associations from automated text-mining of biomedical literature
Measurement: association by text-mining

Genes (207):
TG LGALS3 RET KRT19 CALCA PAX8 PTCH1 NKX2-1 TP53 DNAI4 TASOR2 OR4C6 TSHR ZRANB2 ADAT2 ERBB2 CDH1 KRT5 ZNF263 KRT7 AKAP9 TPO MET ZNHIT2 CHST14
AVEN ESR1 SLC5A5 LGALS1 SMUG1 PIP AKNA HRAS SLC16A11 KRT20 RTP2 CLDN3 ACAP1 TPCN1 CTNNBL1 ENO2 PGR NAA15 FUT4 NTRK1 KRT8 SFN SPATA13 SLC2A1 MPZL2
PCNA CCND1 SECTM1 FRMD6 FLRT3 CD44 MUC1 UNG ZNF135 PTH SYP NCAM1 CHGA CDC42SE2 TFDP2 MUC2 SMARCC2 ZFP42 TCIM FCAR SLC2A3 MIB1 CD68 KAT5 GNAS
MPPED2 CHRDL2 S100A11 CABP4 PTGER4 SNAI2 TUBA1B VEGFC UPK3A BRAF TFEB CAV1 ST18 EBAG9 FGF2 BRCA2 KRAS SERP1 TACC1 LYPD1 CCDC6 NR2F6 BDH1 CALB2 GNPDA1
KRT14 MRO NAPSA MUC5B AMACR MIR222 MYH11 CDKN1B NME1-NME2 NDUFA13 B3GAT1 MRC2 CLDN4 BRCA1 CFAP410 MKI67 C1orf174 ESR2 RFC5 S100A6 FXYD5 AURKC AKAP17A CD34 FBXO2
ICMT MCM2 RFC3 FAU PDPN SSTR5 TGFB1 ZP2 FUT8 KLK10 CCNC MIR221 NME2 RFC4 BCL2 PTGS2 PTEN ENGASE NMU TPR HLTF GPX3 CD82 HAPLN1 EGFR
ERBB4 SCGB2A1 ANKRD11 DIO1 CCNG2 PCSK2 TRIB1 MAPK10 MT1G PEX1 WWTR1 VEGFA PARG TACC3 CTSB YWHAB GAS1 PIAS1 QPCT TAP1 ADCY6 THY1 MCM7 IGF1 NEU2
TFE3 POLB MBD1 UPK2 NPTN MMP11 FN1 ATF1 SERPINB3 PPARG CD86 PTCH2 BIRC5 P2RX3 RFC1 SSTR2 TWIST1 SCGB2A2 TSC2 IDH1 INSC DPP9 SLC26A4 PLK1 IL6ST
HYAL1 BAX ANXA1 NUPR1 MEA1 DCT SMAD4
